Organism: Drosophila melanogaster
Source: Gene Ontology annotations
Aspect: cellular component
Evidence codes: IBA biological aspect of ancestor; IDA direct assay; IEA electronic annotation; NAS non-traceable author statement

Genes annotated directly (11):
- aPKC (atypical protein kinase C): is active in, IDA PMID:37729921
- baz (bazooka): is active in, IBA | located in, IDA PMID:16862128
- CG42748 (uncharacterized protein): is active in, IBA
- crb (crumbs): located in, NAS PMID:18177979
- dlg1 (discs large 1): located in, IEA
- fw (furrowed): located in, IDA PMID:23973164
- Mbs (Myosin binding subunit): colocalizes with, IDA PMID:17662709
- Patj (patj): located in, NAS PMID:18177979
- sdt (stardust): located in, NAS PMID:18177979
- shg (shotgun): located in, IDA PMID:16862128
- Shrm (Shroom): is active in, IBA

Complexes and other annotated entities (1):
- CRUMBS-PALS1-PATJ cell polarity complex: located in, NAS PMID:18177979

Further genes annotated to more specific terms (48):
Girdin, bou, sinu, bves, pyd, CG10339, Mdr65, veli, moody, Moe, Nrx-IV, Mcr, lft, Sec6, hoka, l(2)gl, Fas3, Zasp52, Tsf2, par-6, mesh, Gli, Zyx, yrt, wun,
Lac, vari, arm, Sec5, bark, nrv2, Ssk, smash, pck, crim, CG3770, cora, scrib, Atpalpha, kune, Cad86C, Nrg, CG45049, CG6398, cold, Cont, bbg, Tsp2A

GO term: apical junction complex
A functional unit located near the cell apex at the points of contact between epithelial cells, which in vertebrates is composed of the tight junction, the zonula adherens, and desmosomes and in some invertebrates, such as Drosophila, is composed of the subapical complex (SAC), the zonula adherens and the septate junction. Functions in the regulation of cell polarity, tissue integrity and intercellular adhesion and permeability.
Identifier: GO:0043296
Synonyms: apical cell junction complex; apical junction
Parent terms: is a cell-cell junction
Child terms with annotated genes: zonula adherens (8); septate junction (37); bicellular tight junction (5); subapical complex (11)
